Set: Prazosin
Species: Homo sapiens
Database: Harmonizome dataset DrugBank Drug Targets
Description: A member of the class of piperazines that is piperazine substituted by a furan-2-ylcarbonyl group and a 4-amino-6,7-dimethoxyquinazolin-2-yl group at positions 1 and 4 respectively. (Chemical Entities of Biological Interest Ontology, CHEBI_8364)
Link: http://www.drugbank.ca/drugs/DB00457
Set type: drug
Association: protein-drug associations by manual literature curation
Measurement: association by literature curation

Genes (15):
ABCB1 ABCG2 ADRA1A ADRA1B ADRA1D ADRA2A ADRA2B CYP1A1 KCNH2 KCNH6 KCNH7 ORM1 SLC22A1 SLC22A2 SLC22A3
